homologous chromosome segregation
Homo sapiens, Harmonizome dataset GO Biological Process Annotations 2015

The cell cycle process in which replicated homologous chromosomes are organized and then physically separated and apportioned to two sets during the first division of the meiotic cell cycle. Each replicated chromosome, composed of two sister chromatids, aligns at the cell equator, paired with its homologous partner; this pairing off, referred to as synapsis, permits genetic recombination. One homolog (both sister chromatids) of each morphologic type goes into each of the resulting chromosome sets. (Gene Ontology, GO_0045143)

Link: http://amigo.geneontology.org/amigo/term/GO:0045143
Set type: biological process

Genes (3):
- ESPL1 (extra spindle pole bodies like 1, separase)
- MSH4 (mutS homolog 4)
- MSH5 (mutS homolog 5)
